# Ppd20 neuroblast

Organism: Drosophila melanogaster
Source: Alliance of Genome Resources curated wild-type expression

Neuroblast 20 of the dorsal posterior protocerebrum.

Genes expressed here (3):
- tll (tailless): (embryonic stage 11, in situ reporter) PMID:12835380
- so (sine oculis): (embryonic stage 12, in situ reporter) PMID:18089014; (embryonic stage 11, in situ reporter) PMID:18089014
- svp (seven up): (embryonic stage 11, RNA in situ) PMID:18089014

Identifier: FBbt:00005946
Parent terms: is a dorsal posterior protocerebral neuroblast
